Organism: Saccharomyces cerevisiae
Source: YeastEnrichr library GO Biological Process 2018
Set type: genes annotated to a Gene Ontology biological process

Genes (35):
CCL1, HOT1, PHO2, BUD27, ARP7, ADR1, TAP42, TOA2, SSL2, PHO4, INO4, URC2, EMI2, TAF2, ARP9, HCM1, INO2, TAF1, ROX3, NUP100, BUR6, CRZ1, MSN4, GTR2, BUR2,
CUP2, RCO1, LEU3, TAF4, MSN2, ACA1, DHR2, EMI1, TAF9, RPI1

Gene set: ASP3-3
